microRNA set: BAZ2A
Species: Homo sapiens
Database: miEAA, NPInter precursor

microRNAs (2):
hsa-mir-122 hsa-mir-24-1
